# synaptic transmission, cholinergic (GO:0007271)

Organism: Caenorhabditis elegans
Source: WormEnrichr library GO Biological Process 2018
Set type: genes annotated to a Gene Ontology biological process

Genes (22):
abts-1, ace-1, ace-2, ace-3, cle-1, dgk-1, dyb-1, dys-1, gar-1, nid-1, rab-3, ric-3, ric-4, snb-1, unc-10, unc-104, unc-17, unc-18, unc-32, unc-63, unc-64, unc-75
